Compound: UNC4203
Species: Homo sapiens
Database: DGIdb

Targets (4):
- TYRO3 (TYRO3 protein tyrosine kinase): inhibitor; GuideToPharmacology
- FLT3 (fms related receptor tyrosine kinase 3): inhibitor; GuideToPharmacology
- AXL (AXL receptor tyrosine kinase): inhibitor; GuideToPharmacology
- MERTK (MER proto-oncogene, tyrosine kinase): inhibitor; GuideToPharmacology
